Organism: Rattus norvegicus
Source: Alliance of Genome Resources disease annotations
Evidence codes: IEA electronic annotation

Associated genes (1):
- Fancc: implicated via orthology, IEA based on FANCC (Hsa), Fancc (Mmu)

Disease: Fanconi anemia complementation group C
A Fanconi anemia that has material basis in homozygous or compound heterozygous mutation in the FANCC gene on chromosome 9q22.
Identifier: DOID:0111087
Synonyms: FA3; FAC; FACC; FANCC; FANCONI ANEMIA, GROUP C; FANCONI PANCYTOPENIA, TYPE 3
Parent terms: is a autosomal recessive disease; is a Fanconi anemia
